Fat digestion and absorption
Mus musculus, Enrichr library KEGG 2019 Mouse

Set type: genes taking part in a curated pathway
Resource: https://www.kegg.jp/

Genes (40):
- Abca1 (ATP-binding cassette, sub-family A member 1)
- Abcg5 (ATP binding cassette subfamily G member 5)
- Abcg8 (ATP binding cassette subfamily G member 8)
- Agpat1 (1-acylglycerol-3-phosphate O-acyltransferase 1)
- Agpat2 (1-acylglycerol-3-phosphate O-acyltransferase 2)
- Apoa1 (apolipoprotein A-I)
- Apoa4 (apolipoprotein A-IV)
- Apob (apolipoprotein B)
- Cel (carboxyl ester lipase)
- Clps (colipase, pancreatic)
- Dgat1 (diacylglycerol O-acyltransferase 1)
- Dgat2 (diacylglycerol O-acyltransferase 2)
- Fabp1 (fatty acid binding protein 1, liver)
- Fabp2 (fatty acid binding protein 2, intestinal)
- Got2 (glutamatic-oxaloacetic transaminase 2, mitochondrial)
- Lipf (lipase F, gastric type)
- Mogat2 (monoacylglycerol O-acyltransferase 2)
- Mttp (microsomal triglyceride transfer protein)
- Npc1l1 (NPC1 like intracellular cholesterol transporter 1)
- Pla2g10 (phospholipase A2, group X)
- Pla2g12a (phospholipase A2, group XIIA)
- Pla2g12b (phospholipase A2, group XIIB)
- Pla2g1b (phospholipase A2, group IB, pancreas)
- Pla2g2a (phospholipase A2, group IIA (platelets, synovial fluid))
- Pla2g2c (phospholipase A2, group IIC)
- Pla2g2d (phospholipase A2, group IID)
- Pla2g2e (phospholipase A2, group IIE)
- Pla2g2f (phospholipase A2, group IIF)
- Pla2g3 (phospholipase A2, group III)
- Pla2g5 (phospholipase A2, group V)
- Plpp1 (phospholipid phosphatase 1)
- Plpp2 (phospholipid phosphatase 2)
- Plpp3 (phospholipid phosphatase 3)
- Pnlip (pancreatic lipase)
- Pnliprp1 (pancreatic lipase related protein 1)
- Pnliprp2 (pancreatic lipase-related protein 2)
- Cd36 (CD36 molecule)
- Scarb1 (scavenger receptor class B, member 1)
- Slc27a4 (solute carrier family 27 (fatty acid transporter), member 4)
- Acat2 (acetyl-Coenzyme A acetyltransferase 2)
